positive regulation of biomineral tissue development
Mus musculus, miEAA, miRPathDB GO Biological process mature

microRNAs (6):
- mmu-miR-201-5p
- mmu-miR-148b-3p
- mmu-miR-125b-2-3p
- mmu-miR-1960
- mmu-miR-152-3p
- mmu-miR-148a-3p
